Organism: Mus musculus
Source: Alliance of Genome Resources curated wild-type expression
Aspect: anatomical structure

Genes expressed here (13):
- Matn1 (matrilin 1, cartilage matrix protein): (TS21, RNA in situ) PMID:26542169; (TS23, RNA in situ) PMID:21267068
- Gdf5 (growth differentiation factor 5): (TS23, RNA in situ) PMID:28438606; (TS22, RNA in situ) PMID:12606286; 3 more
- Trps1 (transcriptional repressor GATA binding 1): (TS22, RNA in situ) PMID:14516672; (TS21, RNA in situ) PMID:18054290
- Col2a1 (collagen, type II, alpha 1): (TS23, immunohistochemistry) PMID:15371327; (TS21, RNA in situ) PMID:19014360; 1 more
- Nfatc1 (nuclear factor of activated T cells, cytoplasmic, calcineurin dependent 1): (TS21, immunohistochemistry) PMID:36790146
- Mink1 (misshapen-like kinase 1 (zebrafish)): (TS23, immunohistochemistry) PMID:31647983; (TS22, immunohistochemistry) PMID:31647983
- Lmx1b (LIM homeobox transcription factor 1 beta): (TS21, RNA in situ) PMID:15183306; (TS22, RNA in situ) PMID:10767331; 1 more
- Adamts15 (ADAM metallopeptidase with thrombospondin type 1 motif 15): (TS23, immunohistochemistry) PMID:24220035
- Comp (cartilage oligomeric matrix protein): (TS22, northern) PMID:21624478
- Pax1 (paired box 1): (TS22, RNA in situ) PMID:7607069
- Snorc (secondary ossification center associated regulator of chondrocyte maturation): (TS22, northern) PMID:21624478
- Gdf6 (growth differentiation factor 6): (TS22, RNA in situ) PMID:12606286
- Erg (ETS transcription factor): (TS21, RNA in situ) PMID:26542169

Further genes annotated to more specific terms (31):
Acan, Cilp, Cilp2, Col1a1, Col22a1, Dkk3, Dpt, Egr1, Hoxa11, Hoxc10, Igf1, Igf1r, Igfbp2, Igfbp3, Laptm5, Lox, Mmp14, Nherf1, Ptn, Rgs5, Rspo2, Scx, Selenop, Sfrp2, Socs2,
Stc1, Tgfbi, Thbs2, Timp2, Tnc, Tspan15

Structure: knee joint primordium
Identifier: EMAPA:17740
Parent terms: is a hindlimb joint primordium; part of knee mesenchyme
Child terms with annotated genes: patellar ligament (4); patella pre-cartilage condensation (3); cruciate ligament of knee (13); meniscus of knee (28)
